Set: PMC5749531-jci-128-96551-s002.xlsx-Mouse SPOP Human ERG-Hgene ERG
Species: Homo sapiens
Database: Enrichr library Rummagene transcription factors
Study: PMC5749531
Set type: gene sets mined from supplementary tables of open-access papers
Resource: https://rummagene.com/

Genes (149):
ACADSB, AKAP10, AKR1A1, AKTIP, ANKRD29, ANO1, AREG, ARHGEF7, ARID2, ARNT2, ASAP1, ASB3, ATOH8, ATP6V0E2, BMPR1A, BMPR2, BRD2, BRPF1, CDH11, CDO1, CEP131, CEP290, CHCHD6, CHD9, CHKA,
CHST15, CNP, COMT, CPLX2, CSTF2T, DENND2B, DOK4, DUSP5, EPDR1, FAM174C, FAM180A, FAM8A1, FAXC, FBXO4, FMR1, GALNT18, GATA3, GFUS, GON4L, GPC4, GPR75-ASB3, GSTM2, GYPC, HOOK3, HOXA11,
HTRA2, ISLR2, ITGA1, KCTD13, KCTD14, KIAA1143, LHFPL6, LIX1L, LONRF3, LRBA, LRRC17, LXN, MCAT, MICU2, MIER1, MKRN1, MKRN4P, MPC1, MTO1, MVB12B, MYO5A, NAT1, NAT2, NDRG3, NEDD9,
OVCA2, PAPSS2, PARS2, PCCB, PCDH18, PCGF1, PDE9A, PDGFRB, PDK1, PDLIM5, PFKFB4, PHOSPHO1, PLA2G7, PLAGL2, PMP22, PODXL2, POLDIP3, PPCS, PRKAR1A, QTGAL, RAB2B, RAD51D, RBL2, RBM43, RBMS2,
RFX7, RIGI, RNF157, RPS15A, RTL5, RTL8A, RTL8B, RTL8C, SBF2, SCCPDH, SELENOM, SGCE, SH3BGRL, SH3BGRL2, SH3D19, SHKBP1, SLC14A1, SLC18B1, SLC22A5, SPTAN1, SRPK1, SULF2, SVBP, SWAP70, SYN3,
SYT11, TACC1, TAOK1, TCF7L1, TIMMDC1, TIMP3, TLR3, TMEM167B, TMEM181, TMEM184C, TNKS, TOP2B, TRPM6, TSPYL1, TSPYL4, TSPYL6, UFC1, VEGFC, XYLB, YIPF4, YY1AP1, ZC3H8, ZFP90, ZNF672
